# PMC7181646-41523 2020 157 MOESM4 ESM.xlsx-IPA STAT3 Signaling-2000-2019 QIAGEN All Rights Reserved STAT3

Organism: Homo sapiens
Source: Enrichr library Rummagene transcription factors
Set type: gene sets mined from supplementary tables of open-access papers
Resource: https://rummagene.com/

Genes (10):
- MAP3K9 (mitogen-activated protein kinase kinase kinase 9)
- SOCS2 (suppressor of cytokine signaling 2)
- PDGFB (platelet derived growth factor subunit B)
- NTRK2 (neurotrophic receptor tyrosine kinase 2)
- IL1B (interleukin 1 beta)
- IGF1R (insulin like growth factor 1 receptor)
- IL1A (interleukin 1 alpha)
- TGFA (transforming growth factor alpha)
- RAF1 (Raf-1 proto-oncogene, serine/threonine kinase)
- SRC (SRC proto-oncogene, non-receptor tyrosine kinase)

Study: PMC7181646
